# CIC-rearranged sarcoma

Organism: Rattus norvegicus
Source: Rat Genome Database disease ontology annotations
Evidence codes: ISO sequence orthology

An EWSERI-negative small round cell tumor that is characterized by a recurrent translocation involving the CIC gene on chromosome 19 and either DUX4 gene on chromosome 4 or DUX4L gene on chromosome 10. The translocation results in either CIC-DUX4, t(4;19)(q35;q13) or CIC-DUX4L, t(10;19)(q26;q13) fusions.

Genes annotated directly (4):
- Frg1 (FSHD region gene 1): ISO from ClinVar
- Usf3 (upstream transcription factor family member 3): ISO from ClinVar
- Rab10 (RAB10, member RAS oncogene family): ISO from ClinVar
- Gp1ba (glycoprotein Ib platelet subunit alpha): ISO from ClinVar PMID:25741868

Identifier: DOID:0081250
Synonyms: Capicua transcriptional repressor (CIC)-rearranged sarcoma; CIC-DUX SARCOMA
Parent terms: is a EWSR1-negative small round cell tumor
